# hormone receptor binding

Organism: Homo sapiens
Source: Gene Ontology annotations
Aspect: molecular function
Evidence codes: IBA biological aspect of ancestor; IEA electronic annotation; IPI physical interaction; NAS non-traceable author statement

Binding to a receptor for a hormone.

Genes annotated directly (4):
- FABP4 (fatty acid binding protein 4): enables, IEA
- NPPB (natriuretic peptide B): enables, IPI with NPR3 PMID:1660465; IBA
- NPPC (natriuretic peptide C): enables, IPI with NPR2 PMID:1660465; IBA
- NPPA (natriuretic peptide A): enables, IPI with NPR1 PMID:1660465; IPI with NPR3 PMID:1660465; IBA

Complexes and other annotated entities (3):
- Chorionic gonadotropin hormone complex: enables, NAS PMID:7922031
- Luteinizing hormone complex: enables, NAS PMID:25280580
- Thyroid-stimulating hormone complex: enables, NAS PMID:29935915

Further genes annotated to more specific terms (30):
- ADCYAP1 (adenylate cyclase activating polypeptide 1)
- CCK (cholecystokinin)
- CRH (corticotropin releasing hormone)
- CSH1 (chorionic somatomammotropin hormone 1)
- CSH2 (chorionic somatomammotropin hormone 2)
- CSHL1 (chorionic somatomammotropin hormone like 1)
- FYN (FYN proto-oncogene, Src family tyrosine kinase)
- GH1 (growth hormone 1)
- GH2 (growth hormone 2)
- GHRH (growth hormone releasing hormone)
- GNAO1 (G protein subunit alpha o1)
- GNRH1 (gonadotropin releasing hormone 1)
- GNRH2 (gonadotropin releasing hormone 2)
- GPHA2 (glycoprotein hormone subunit alpha 2)
- GPHB5 (glycoprotein hormone subunit beta 5)
- GRIA1 (glutamate ionotropic receptor AMPA type subunit 1)
- JAK1 (Janus kinase 1)
- JAK2 (Janus kinase 2)
- JAK3 (Janus kinase 3)
- LEP (leptin)
- PSMC5 (proteasome 26S subunit, ATPase 5)
- PTH (parathyroid hormone)
- PTHLH (parathyroid hormone like hormone)
- PTPN11 (protein tyrosine phosphatase non-receptor type 11)
- SOCS2 (suppressor of cytokine signaling 2)
- TYK2 (tyrosine kinase 2)
- UCN (urocortin)
- UCN2 (urocortin 2)
- UCN3 (urocortin 3)
- VIP (vasoactive intestinal peptide)

Identifier: GO:0051427
Parent terms: is a signaling receptor binding
Child terms with annotated genes: growth hormone receptor binding (10); peptide hormone receptor binding (21)
